# PMC4979452 F8

Organism: Homo sapiens
Source: Enrichr library PFOCR Pathways 2023
Set type: genes read from a pathway figure of a published paper
Resource: https://pfocr.wikipathways.org/

Genes (20):
NEFH, DCTN1, LINGO1, CDC42, ACTB, HRAS, CXCR4, VAV2, SRGAP2, RAC1, SLIT2, FARP2, NEFM, DCTN2, REPS1, ARHGEF1, OPA1, NTNG2, MARCKS, GFAP

Study: PMC4979452
